# submandibular gland disease

Organism: Rattus norvegicus
Source: Alliance of Genome Resources disease annotations
Evidence codes: IEP expression pattern

Diseases involving the SUBMANDIBULAR GLAND.

Associated genes (1):
- Fn1 (fibronectin 1): marker, IEP PMID:19097859

Identifier: DOID:12897
Synonyms: submandibular gland diseases
Parent terms: is a salivary gland disease
